# Premature adrenarche

Organism: Homo sapiens
Source: Enrichr library DisGeNET
Set type: genes associated with a disease
Resource: https://www.disgenet.org

Genes (9):
- IGF1R (insulin like growth factor 1 receptor)
- LRP5 (LDL receptor related protein 5)
- HSD3B2 (hydroxy-delta-5-steroid dehydrogenase, 3 beta- and steroid delta-isomerase 2)
- MC2R (melanocortin 2 receptor)
- CYP11B1 (cytochrome P450 family 11 subfamily B member 1)
- TCF7L2 (transcription factor 7 like 2)
- POR (cytochrome p450 oxidoreductase)
- POMC (proopiomelanocortin)
- CYP21A2 (cytochrome P450 family 21 subfamily A member 2)
